Rbp1 (RNA-binding protein 1)
Drosophila melanogaster, ChIP-Atlas target genes

Method: ChIP-seq peaks within 5 kb of the transcription start site, averaged over public experiments; at most 1,000 genes are listed

Genes ranked by mean peak score (1000):
gom, a, CG11269, nkd, Wdr62, CG31663, CG15358, bbg, mfas, Pvf2, Eip75B, rpr, spri, dnr1, CG4269, CG3927, Drep1, bab2, rgn, fz2, Nrt, IRSp53, CG32074, CG14143, Ir20a,
caps, wb, osp, sick, hdly, CG6006, zormin, CG8026, fng, Samuel, CG14915, SKIP, CG33090, CG15286, klar, Msp300, Mlh1, LRP1, CG14757, jvl, CG46385, Lsp1beta, Mmp1, Btk, Cyp4e2,
Cyp4e1, Cyp4ad1, Tpi, Ppi1, CG31029, CG6287, Toll-7, vir-1, dally, Dad, Gdh, CG13252, Obp69a, Ncc69, Tep3, Tep2, Tengl3, Tengl2, Tengl1, Dif, Dgk, CG30377, CenG1A, PGRP-LF, CG32040,
Tsp42Eg, Tsp42Ef, CG43647, smp-30, CG7362, Swim, shot, for, CG31038, pxb, bnl, CG31459, CG31145, fok, Tl, CAP, yuri, eIF4G2, CG34355, CG33111, Gbs-70E, Best1, CG32181, Adgf-A2, Adgf-A,
Itpr, tei, CG7408, sdt, CG13917, dnc, mtgo, CG31815, CG8960, CG5707, Tsp, wake, Ugt302K1, Ugt302E1, Ugt302C1, CG4757, Ptp10D, Glut4EF, Dyrk2, LpR2, chrb, nuf, CG7991, fz, nan,
dmGlut, Pino, Plp, NKAIN, CG44247, Svil, p130CAS, nAChRalpha7, kek5, Tpst, CG46311, CG32633, CG5004, Arpc3B, blanks, CG42354, Pits, CG4267, Rbfox1, SPoCk, Ptp99A, CG5455, CG14238, CG14237, Idh,
Culd, SNF4Agamma, ec, Fatp3, MCU, Scsalpha2, Dys, CG42353, tun, CG8249, Sdb, Slc45-1, CG4476, ru, Exn, ftz-f1, AOX3, AOX2, CG9932, CG32982, FASN2, CG17261, trol, wuc, CG42663,
fra, pcs, unpg, CG45085, pyd, Wnt5, CG10433, Gp150, GstT3, fbp, bsh, Traf4, aralar1, Mnr, CG1494, CG34417, CG6966, CG1927, CG11815, acs, CG42240, robo2, Pde8, Dus3, Rgk1,
Sfp26Ad, Gpdh1, CG5506, neur, hyx, LanB2, Rab32, ttm2, miple2, miple1, CG32845, CG10348, Rab9D, brk, CG3625, numb, Rcd2, Esyt2, Cftr, spartin, CG3036, CG15625, CG6293, Cirl, CG8642,
CG15403, comm2, CG42268, Ae2, aos, Gdap2, KP78b, KP78a, CG8034, CG43736, CG14434, ex, sm, CG42753, CG46313, CG14253, CG5114, CG8679, mbl, rost, CG9555, CG13101, chk, Zip42C.2, Zip42C.1,
CG45092, Pde11, GLS, CG7920, Reg-5, Orc4, ETH, CG12849, smash, CG13280, grh, Hsp60A, Ziz, Obp28a, Ugt35E2, Ugt35B1, Ugt35A1, Ugt304A1, Ugt303A1, CG32264, CG34328, Nt5b, E23, CG8838, how,
obst-F, CG42833, CG42674, mam, Unr, dlp, RecQ5, Eip78C, rdx, cd, Cyp6d4, CG6972, CCAP, CG32266, CG31076, CG31075, CG17834, pum, CG1628, jing, Cyp6a9, Cyp6a21, Cyp6a20, Cyp6a19, N,
mnd, Zip71B, foxo, Mzt1, CG32299, CG32298, Sarm, Atet, CG5541, cv-c, betaTub60D, Gli, CG3793, CG46467, Dolk, Eip63E, Xrcc2, Sp7, CG10919, sli, hppy, Ip6k, PRAS40, wnd, mdy,
prage, Gr89a, Decay, CG42342, osk, Timp, CG10962, Rgl, MED25, Hs6st, CG17190, ImpE2, Drak, CG33235, mlt, KCNQ, ct, CG11601, Amnionless, Ac76E, DIP1, Hr39, CG31626, cpo, aus,
CG34162, CG31706, CG31705, CG3408, CG2841, CG33919, Pvf3, Mcad, Ank2, kek1, chn, ari-2, CG11291, Alp8, Alp2, hid, 18w, PRL-1, CG46309, tutl, Art2, porin, SmydA-3, Porin2, CG17140,
CG17139, Vha68-3, Vha68-2, ko, ICA69, CG10565, CG46306, CG13004, unc-5, KrT95D, Idgf6, Syn1, CG7370, nrv1, SCaMC, Sardh, HLH54F, ACOX1, hyd, FoxP, AOX4, CG18371, Nipped-A, CG13871, CG13868,
CG17652, CG17646, CG14220, Oat, cic, Yp3, Rtc1, Pdcd4, CG32625, Khc-73, CG30471, Vrp1, CG30281, CG30280, ics, CG18367, Spn88Eb, Spn88Ea, Mau2, CG42524, Gr63a, Fie, Lamtor4, Tbcb, Oseg6,
chinmo, shep, robl37BC, RpL30, Pep, CG43085, CG8306, CG5089, Ccdc85, RpS30, CG15696, GstE12, CG3894, CG12848, EndoA, CG34284, CG14294, CG14292, CG31798, CG17544, alpha-Est10, CG42656, Fer3HCH, Chpf, CG42237,
MESR3, IFT46, Atac2, shn, CG13229, l(1)G0469, Prp16, InR, CG8419, CG14207, CG31102, CG31098, CG31097, CG11893, CG7029, Abca3, CG6330, Syt14, CG9795, ppl, AcCoAS, Imp, by, CG4367, CG4362,
Orp8, CG3349, atos, GstE11, CG11200, Pkn, CG10126, sog, alpha-Est6, Atpalpha, bip1, ImpE3, CG2747, CG10903, Sfp84E, Os-C, CD98hc, Sf3a1, Irc, Ocho, Brd, dap, CG10459, fwd, ddbt,
CG32344, ZnT63C, CG14968, alpha-Est7, Ubc84D, CG4496, vrs, CG5509, CG18549, Rsbp15, Cog1, CG4860, CG17404, CG12256, cno, Prosbeta2R2, CG1116, pyr, lqf, CG2991, vimar, CG30156, CG17002, NijA, ND-13B,
CG33493, SLC5A11, Socs36E, CG5783, CG17681, CG15155, Osi23, mthl4, RpL37-1, RpL37A, Tpc2, RpL41, NaCP60E, l(2)41Ab, Yeti, Unc-115a, Shmt, CG3726, ninaE, CG4733, rau, CG44574, Nos, nanos, CG6700, fray, CG7694,
Rgk2, Pepck2, Pepck1, CG45087, axo, CG7514, CG18418, Or85f, CG9663, CG3277, Bcat, GstT4, CG12725, peb, RpS15, CG4945, CG4927, alpha-Man-IIb, CG9593, pont, Sirt6, Nuak, egl, CG34105, CG13560,
CG12491, CG11300, heph, EDTP, CG18467, Reck, mRpS6, Cip4, CG33514, CG11342, cnc, wun2, wun, CG11050, mfr, Tsp66E, tapas, CG12730, robo1, Obp59a, Obp58b, CG30259, CG32032, CG13315, mub,
Mob2, CG9988, CG10011, Oseg4, CG6357, CtsL2, CG6337, vtd, sdk, CG3655, fand, S-Lap5, CG6191, CG45088, Mal-B2, Mal-B1, CG42751, Cyp9c1, Abl, myo, ey, CG5973, CG5958, CG10631, CG10628,
Hsp67Ba, Hsp27, Hsp23, Map205, Tim23, Gpb5, NFAT, CG11961, Lamp1, CG45766, Zasp52, CG33465, Spn, glec, Ets21C, cora, CG7137, Ppa, Myd88, tna, ro, T48, CG5500, Ntan1, qtc,
CG10737, Usp15-31, Tpr2, Nepl8, Prosap, CG2003, raskol, glob1, CG2162, CG1529, Mbs, Diap1, dre4, yellow-e3, GILT1, Dpm3, CG14377, CG14374, scyl, Spn28F, Pvr, CG43057, CG14277, nrv2, CG43610,
Pxd, Adsl, AMPdeam, Lac, mtd, kermit, Lpin, Pka-R2, CG12128, Myo31DF, CG7384, CG6094, r-cup, CG1532, CG10359, CG10357, esg, upd3, rho, MED14, Kah, Baldspot, bys, RpS6, CG12290,
heca, Sik3, CG44435, CG44434, CG44433, CG42855, CG11779, ps, oaf, Slh, drpr, Galphao, CG12895, spz, CG43935, mthl5, CG6962, CG31368, topi, Whamy, RpS29, CG12947, Gadd45, Adk3, Sesn,
CG46429, Alg3, LManII, LManI, FASN1, l(3)neo38, CG5953, OstDelta, Lrr47, Fatp1, CG18635, CG14488, capu, comm, Nup93-1, Clic, Meltrin, net, CG46397, C1GalTA, CG30054, CG17760, apt, wgn, mew,
comt, CG15742, NAT1, Pcl, Hsf, PH4alphaEFB, Syx6, CG9084, CG7737, snama, CG16786, PAN3, CG42327, p120ctn, Mmp2, Mpcp2, CG43246, NUCB1, ais, CG42816, CG32187, ast, S, Atg4a, yellow-e2,
spirit, CG12111, CG12065, CG31886, Inx7, Inx2, CG5853, scaf, svr, CG17896, CG17778, Aldh, FER, BckdhB, gish, VhaAC45, Gnptab, CG6891, CCKLR-17D3, galectin, conv, Sps1, CG8547, AdamTS-A, Glyp,
CG4259, Syt7, Rad23, CG42590, yrt, Ldh, CG10163, Vps4, CG7772, CG6847, puc, mas, Ero1L, CG18675, poe, Trf, MED20, Lmpt, sktl, insc, kay, yem, trio, Ctl2, ph-d,
Pez, Cpr, Jhbp13, CG16820, tws, bbx, VhaAC39-1, CG2930, CG15239, Rh4, CG9951, CG13029, Nhe3, CG11327, CG14591, amn, Irk1, Hers, CG46310, waw, Septin1, cort, Spn27A, Nse1, CG5835,
CG34310, TAF1B, Invadolysin, CG42759, Tollo, mEFG1, CG13784, TER94, Jheh3, Jheh2, Jheh1, CG43069, CG18190, wdp, CG33217, Vps33B, MED28, Fur1, CG4553, jtb, CG7848, Gyc88E, Glys, dbr, Cda5,
jp, brwl, CG46468, Ptpmeg2, Gnf1, Cdep, PNPase, Gprk2, CG9801, Nasp, CG34135, p, mRpL19, CG8036, CG8173, yps, Lsp2, Ir68b, CG34241, CG11560, path, Indy, mim, Cyp6u1, CheB42c,
Ufsp1, CG11883, CASK, CG14982, CG12766, CG10866, CG10863, CG3223, CG2767, CG11052, CG10435, vari, CG9328, Tmhs, CG13937, Aprt, dl, CG5050, CG5273, Itgbn, CG42238, mtTFB2, Mical, CG3909, CG11722,
CG31601, D2hgdh, daw, CG2964, beta-Man, gcm, Mtpalpha, CG31709, Agxt, CG32369, CG6424, CG46315, CG10934, EcR, CG9536, VhaPPA1-2, VhaPPA1-1, RpS5b, CG3817, sfl, Vps8, CG5535, CG34002, CG44006, CG44005,
CG44004, Vajk4, Prosalpha5, blw, CG42260, cv-2, RpL6, CG1774, bisc, eloF, FBXO11, CG8534, sra, CG43107, CG43103, Bin1, Cpsf6, CG43059, Sema5c, sqz, Nsun5, CG42359, p23, nmdyn-D7, Nepl12,
Dhc1, Prx2, Sdic1, CG9581, CG9578, AnxB10, cu, CG9436, CG3420, app, Pbgs, CG32100, Tim17a2, Hph, CG31191, zetaCOP, CG13032, moody, CG4313, Sec61alpha, Daxx, CG3168, Ssdp
